Organism: Mus musculus
Source: Gene Ontology annotations
Aspect: biological process
Evidence codes: IMP mutant phenotype

Genes annotated directly (3):
- Hnf1b (HNF1 homeobox B): acts upstream of or within, IMP PMID:20040500
- Six1 (sine oculis-related homeobox 1): involved in, IMP PMID:17300925
- Six4 (sine oculis-related homeobox 4): involved in, IMP PMID:17300925

GO term: regulation of branch elongation involved in ureteric bud branching
Any process that modulates the frequency, rate or extent of branch elongation involved in ureteric bud branching, the growth of a branch of the ureteric bud along its axis.
Identifier: GO:0072095
Parent terms: is a regulation of developmental growth
Regulates: regulates branch elongation involved in ureteric bud branching
